Disease: cataract 44
Species: Homo sapiens
Database: Alliance of Genome Resources disease annotations
Description: A cataract that has material basis in homozygous mutation in the LSS gene on chromosome 21q22.
Identifier: DOID:0110267
Synonyms: congenital cataract-44; CTRCT44; total early-onset cataract
Parent terms: is a autosomal recessive disease; is a cataract
Evidence codes: IAGP association of genotype and phenotype

Associated genes (1):
- LSS (lanosterol synthase): implicated, IAGP
